# NEUROFACIOSKELETAL SYNDROME WITH OR WITHOUT RENAL AGENESIS

Organism: Rattus norvegicus
Source: Rat Genome Database disease ontology annotations
Evidence codes: ISO sequence orthology

A disease characterized by developmental delay and/or intellectual disability; corpus callosum hypoplasia or agenesis; facial dysmorphism, including upslanting palpebral fissures, broad nasal tip, and wide mouth; and skeletal abnormalities, including short stature, scoliosis, and flexion contractures, with broad fingertips and/or toes.

Genes annotated directly (1):
- Hs2st1 (heparan sulfate 2-O-sulfotransferase 1): ISO from OMIM; ISO from ClinVar PMID:25741868

Identifier: DOID:9003425
Synonyms: HS2ST1-RELATED CONDITION; NEURODEVELOPMENTAL DISORDER WITH CORPUS CALLOSUM AGENESIS, CRANIOFACIAL DYSMORPHISM, AND SKELETAL ANOMALIES, WITH OR WITHOUT RENAL AGENESIS; NEUROFACIOSKELETAL SYNDROME WITH OR WITHOUT RENAL AGENESIS; NFSRA
Parent terms: is a Neurodevelopmental Disorders; is a Musculoskeletal Abnormalities
